Organism: Homo sapiens
Source: GTRD 20.06
Method: at least one ChIP-seq meta-cluster of the factor in the promoter, -1000 to +100 bp from the transcription start site

Bound genes (2):
- ADPRHL1 (ADP-ribosylhydrolase like 1)
- PALM (paralemmin)

Factor: ZNF624 (zinc finger protein 624)
